# nephrotic syndrome type 17

Organism: Rattus norvegicus
Source: Alliance of Genome Resources disease annotations
Evidence codes: IEA electronic annotation

A familial nephrotic syndrome that has material basis in by homozygous or compound heterozygous mutation in the NUP85 gene on chromosome 17q25.

Associated genes (1):
- Nup85 (nucleoporin 85): implicated via orthology, IEA based on NUP85 (Hsa)

Identifier: DOID:0080392
Synonyms: NPHS17; NUP85-RELATED CONDITION
Parent terms: is a autosomal recessive disease; is a familial nephrotic syndrome
